Cell type: Muscle cells, Salivary gland
Species: Mus musculus
Database: singleCellBase
Subtypes: Smooth muscle cells
Papers: Generation of a Single-Cell RNAseq Atlas of Murine Salivary Gland Development
Tissue: Salivary gland

Markers, PMID 33305192 (1):
- Acta2 (actin alpha 2, smooth muscle, aorta)
